GO term: inositol-1,2,4,5,6-pentakisphosphate 5-phosphatase activity
Species: Candida dubliniensis CD36
Database: Gene Ontology annotations
Description: Catalysis of the reaction: 1D-myo-inositol 1,2,4,5,6-pentakisphosphate + H2O = 1D-myo-inositol 1,2,4,6-tetrakisphosphate + phosphate.
Identifier: GO:1990651
Parent terms: is a inositol pentakisphosphate phosphatase activity
Aspect: molecular function
Evidence codes: IEA electronic annotation

Genes annotated directly (1):
- CD36_22490 (phosphatidylinositol-3-/phosphoinositide 5-phosphatase): enables, IEA
